# appendage

Organism: Mus musculus
Source: Alliance of Genome Resources curated wild-type expression
Aspect: anatomical structure
Further genes annotated only to more specific terms: 5003

Genes expressed here (2):
- Cbx5 (chromobox 5): (TS26, knock-in reporter) PMID:22670227
- Ccn5 (cellular communication network factor 5): (TS22, RT-PCR) PMID:18481203

Identifier: EMAPA:37283
Parent terms: is a body region
Child terms with annotated genes: limb (4692); tail (2393)
